# negative regulation of mRNA metabolic process

Organism: Xenopus laevis
Source: Gene Ontology annotations
Aspect: biological process
Evidence codes: IEA electronic annotation

Any process that stops, prevents or reduces the frequency, rate or extent of mRNA metabolic process.

Genes annotated directly: acts upstream of or within, IEA (4):
ptbp3.S, ptbp1.L, ptbp1.S, ptbp3.L

Further genes annotated to more specific terms (23):
- cirbp.L (cold inducible RNA binding protein L homeolog)
- cirbp.S (cold inducible RNA binding protein S homeolog)
- elavl1.L (ELAV like RNA binding protein 1 L homeolog)
- elavl1.S (ELAV like RNA binding protein 1 S homeolog)
- gdnf.L (glial cell derived neurotrophic factor L homeolog)
- larp1.L (La ribonucleoprotein domain family member 1 L homeolog)
- larp1.S (La ribonucleoprotein domain family member 1 S homeolog)
- larp1b.L (La ribonucleoprotein domain family member 1B L homeolog)
- larp1b.S (La ribonucleoprotein domain family member 1B S homeolog)
- pabpc1.L (poly(A) binding protein, cytoplasmic 1 L homeolog)
- pabpc1.S (poly(A) binding protein, cytoplasmic 1 S homeolog)
- pabpc1l.L (poly(A) binding protein, cytoplasmic 1-like L homeolog)
- pabpc1l.S (poly(A) binding protein, cytoplasmic 1-like S homeolog)
- pabpc4.L (poly(A) binding protein cytoplasmic 4 L homeolog)
- rbm24.L (RNA binding motif protein 24 L homeolog)
- rbm24.S (RNA binding motif protein 24 S homeolog)
- rbmx.S (RNA binding motif protein X-linked S homeolog)
- srsf10.L (serine/arginine-rich splicing factor 10 L homeolog)
- srsf10.S (serine/arginine-rich splicing factor 10 S homeolog)
- tent4b.L (terminal nucleotidyltransferase 4B L homeolog)
- vip.L (vasoactive intestinal peptide L homeolog)
- ybx1.L (Y-box binding protein 1 L homeolog)
- zc3h14.S (zinc finger CCCH-type containing 14 S homeolog)

Identifier: GO:1903312
Synonyms: down regulation of mRNA metabolic process; down regulation of mRNA metabolism; down-regulation of mRNA metabolic process; down-regulation of mRNA metabolism; downregulation of mRNA metabolic process; downregulation of mRNA metabolism
Parent terms: is a negative regulation of RNA metabolic process; is a regulation of mRNA metabolic process
Regulates: negatively regulates mRNA metabolic process
Child terms with annotated genes: negative regulation of mRNA processing (3); negative regulation of mRNA catabolic process (20)
